Organism: Homo sapiens
Source: Harmonizome dataset DGIdb Drug Targets 2026
Set type: drug
Association: protein-drug associations by data aggregation and curation
Measurement: association by data aggregation

Genes (7):
- BLM (BLM RecQ like helicase)
- KAT2A (lysine acetyltransferase 2A)
- USP1 (ubiquitin specific peptidase 1)
- HPGD (15-hydroxyprostaglandin dehydrogenase)
- GMNN (geminin DNA replication inhibitor)
- VDR (vitamin D receptor)
- NFE2L2 (NFE2 like bZIP transcription factor 2)

Set: SOFALCONE
Link: https://dgidb.org/results?searchType=drug&searchTerms=SOFALCONE
